# positive regulation of glyoxylate cycle

Organism: Saccharomyces cerevisiae S288C
Source: Gene Ontology annotations
Aspect: biological process
Evidence codes: IMP mutant phenotype

Any process that activates or increases the frequency, rate or extent of glyoxylate cycle.

Genes annotated directly (1):
- CAT8 (DNA-binding transcription factor CAT8): involved in, IMP PMID:11024040; IMP PMID:8710504

Identifier: GO:2000876
Synonyms: positive regulation of glyoxylate bypass
Parent terms: is a positive regulation of carbohydrate metabolic process; is a positive regulation of small molecule metabolic process; is a regulation of glyoxylate cycle
Regulates: positively regulates glyoxylate cycle
